hydrogen peroxide transmembrane transport
Arabidopsis thaliana, Gene Ontology annotations

The process in which H2O2 is transported across a membrane.

Identifier: GO:0080170
Synonyms: hydrogen peroxide membrane transport
Parent terms: is a transmembrane transport
Aspect: biological process
Evidence codes: IDA direct assay; IMP mutant phenotype

Genes annotated directly (6):
- PIP2A (plasma membrane intrinsic protein 2A): acts upstream of or within, IDA PMID:18462192
- NLM1 (NOD26-like major intrinsic protein 1): acts upstream of or within, IDA PMID:28712931; IMP PMID:28712931
- TIP2 (tonoplast intrinsic protein 2): acts upstream of or within, IDA PMID:17105724
- PIP2;4 (plasma membrane intrinsic protein 2;4): acts upstream of or within, IDA PMID:18462192
- GAMMA-TIP (gamma tonoplast intrinsic protein): acts upstream of or within, IDA PMID:17105724
- NIP1;2 (NOD26-like intrinsic protein 1;2): acts upstream of or within, IDA PMID:18462192
